Set: outer SZ in dorsomedial frontal cortex
Species: Homo sapiens
Database: Harmonizome dataset Allen Brain Atlas Prenatal Human Brain Tissue Gene Expression Profiles
Set type: tissue
Association: gene-tissue associations by differential expression of gene across tissues
Measurement: gene expression by microarray

High expression (888):
ANAPC15, TRPV4, PMS2P2, SYNGAP1, F9, CEP89, RAD9A, ETHE1, FKBP8, SSMEM1, USE1, PNPLA1, LOC100287852, TAS2R60, LEMD1, PRR11, SERINC5, TIMCC, RAB12, MRPL58, C1orf50, BGLAP, ACAD10, LINC02249, LINC01089,
DAPK2, POLR2J4, DDX11L2, OR4X1, PGLYRP4, CHCHD5, PFN1, CCER2, PRR13, UFD1, LOC729859, YBEY, HMGB1P1, PIK3R2, PDE6A, PDLIM7, DGAT2L6, PTMA, BCL7C, BLTP3B, CDH24, EIF3I, MAGEA5P, TIGD5, MEA1,
TIMCCP1, SNRPCP2, UPF3A, CGB5, NDUFB4, OR7C2, MRGBP, SNRPD2P1, CXCR5, TAF10, OFD1, PTX3, F2RL1, PAGR1, FIS1, ANAPC11, RPL13AP3, KCNAB3, ALPL, KCNE1, MRPL53, MCM9, PALMD, CMC4, TRPT1,
NME4, LOC441454, HINT2, USF2, LOC100132304, COL11A2, POLG, EDF1, EPHB6, TOP1P2, PHKA1, MGAT4D, TCP11L1, OR51I2, SCNM1, MACROH2A1, PMS2P10, LINC00029, DNMT3L, LSM7, KXD1, SUMO3, ELP5, LIMS2, ABTB1,
KRI1, F2R, LOC780529, HNRNPA1L2, EIF3IP1, CASZ1, SNRPC, RSRC1, POLR2J, MRPL21, BANF1, NXT1, SLC25A5P1, RGL2, CDK15, PMS2P1, CZIB, EPM2A, CHRDL1, ROM1, BPHL, LINC01551, CTSD, VEGFA, IDNK,
ARHGEF39, TOB2P1, C19orf53, SMURF2, FRG1BP, RRP7BP, PMS2P5, MED28, CHCHD3, CINP, B3GNT8, MRPL38, WBP1, LOC389765, SETD7, MAGEB4, BCL7B, SLC49A3, AKT1S1, SNHG5, ZNF577, ASPDH, TADA2A, CATSPERB, ATG10,
RECQL4, CBX8, ZNF682, SLC39A1, ZNF28, GRAP, FOLH1B, SSNA1, HAPLN3, CHMP4A, ATF7, PCDHB2, LOC644422, LOC388955, CEACAM20, LOC283683, SPATA1, ATP1A2, NDUFB10, AK2, LOC649330, EIF1P3, DKKL1, TTLL7, EVI2B,
NOSIP, SMPD4, RPS5, TDO2, PCNP, CCDC17, LOC100288233, MDK, FOLH1, RPS24, LZTS2, RTKN, RLBP1, DDAH2, CASQ1, NEUROG2, TMEM256, TRMT2A, UNC45A, SAPCD2, UBALD2, XRCC1, RPS3, CROCC, PINLYP,
PHC2, LOC441722, RAB4A, CD300E, TPT1P8, NT5C, DANCR, FAM228B, CLDN6, CNEP1R1, RPS26, B3GALT1, FLNC, TYK2, RRS1, S100A14, LOC729088, RPL3P2, FLJ37035, HGF, COX4I1, SNF8, TMEM217, HNF4A, TPT1P9,
RPS4Y1, NASP, COA1, LINC02915, KLF17, TOMM20P4, LOC442113, PHF5A, COA5, LINC00593, KRTAP4-3, APBA3, PLEKHG6, PDLIM1, MARCHF8, GADD45A, PIM3, SEPHS1P4, POU2F3, DCT, ZNF394, OXLD1, TMEM9, MID1IP1, LINC00999,
SNX12, MAGEA1, OR51S1, LY6G6D, RAB37, IQGAP3, HMGB3P1, CHCHD2, PRELID1P1, MAPKAPK3, HMGB1P16, GRK7, MIR100HG, APOM, COBL, RETREG3, B4GALNT2, MIR99AHG, AKAIN1, RFFL, ATP6V0A4, INSL4, PDILT, TMEM31, MOXD1,
BTF3P11, CDC34, RPL18AP3, LOC730183, RBMX2, SFXN1, GPR82, ST13P18, UQCC2, UXT, DPH7, EPB41L4A-AS2, WDR20, MRPL33, GSTZ1, ZNF114, AFG2A, MYCL, SKA2, INCENP, ELOB, SLC5A4, TRIM43, SPHK1, RPL36,
ZNF286A, SCT, U2AF1, LOC648771, UBXN4, SMIM3, MRPS14, TPT1P4, ST13P2, FRG1, ZNF701, PMF1, FOXN4, HIGD2A, TKTL1, SCGB2B2, UBE2S, BCAS1, PRSS33, ITPRIPL1, IGFBPL1, EPHA5-AS1, USP3, CDKN2AIP, RPS10P7,
SGF29, ERCC1, FLJ12825, MLST8, ARL6IP4, SLC25A5, TONSL, CCDC59, SRRT, TFDP2, FANCA, EIF3G, MGME1, PLCD1, LOC643438, C17orf100, SKIC8, MIR17HG, SNRPA, DVL2, FRG2C, CDCA4, PRR27, TOMM22, ZNF334,
LOC401242, AMIGO3, VSX1, AGER, C1orf141, SORD, ANKRD53, ZNF732, CPSF7, SMUG1, CAPZB, RER1, POC1B, RAD23A, RBM8A, SERTAD2, RPL21, ZNF22-AS1, PRELID3B, WIPF3, C1RL, VESTAR, TWNK, NUP93, SNRPD2,
PDE1C, NADSYN1, LOC730098, KNSTRN, USP30, RBL1, DBF4, GLYATL1P2, MYH8, PTRHD1, APRT, BACC1, ZNF691, PTHLH, SPEN-AS1, TIAL1, WDR70, GFER, CTNNBIP1, COL20A1, CCDC183, SLX9P1, ACTR1B, OR1L3, TRIM36,
EEF1DP3, NSL1, SEMA3B, RUMY4, LOC440311, CYTL1, ZNF480, E2F2, CCDC50, KCND1, LOC645166, OR10C1, SPRR2A, YWHAE, ZFAND2B, ETNK1, LRRC10B, RFWD3, SMARCB1, TIMELESS, MIMS2, FABP5P3, POLDIP3, TTLL3, CSRP1,
LAMA1, SNX19, PCDHGB6, UNC5D, SLCO1C1, TMEM219, C3orf85, NSMCE1, MRPL43, DTX2P1-UPK3BP1-PMS2P11, CD72, YAE1, PRKCQ-AS1, SHARPIN, ENO4, ZNF232, MYT1, ZNF763, DNAJC3, HNRNPA1P60, SURF1, BFAR, SLC27A1, NRAP, FAM221A,
ZSCAN20, ELOA, SERGEF, ZNF511, ZSCAN2, ZNF101, PSMB7, IFI35, CCDC167, MRPL57, EMC9, AK9, PDE9A, TMEM11, EIF1B, PPP1R17, CILK1, KRABD5, GPS2, DDX55, NUTF2, LOC390705, HNRNPA1P33, ZNF717, ANKRD40,
NUTM1, GLRX5, LOC644083, SPATA24, PRRG3, LRRC55, CDK5RAP3, PET100, MANF, PCBP2, POC1A, LYG1, ERCC6L2-AS1, CRADD, CACTIN, FABP5, TYSND1, SPRR2D, WRAP73, SYCP2L, ZNF256, CNTLN, FUNDC2, PMS2P4, RNF122,
ZNF582, GPR15, LUC7L, TEAD2, ATP6V1G3, INSIG2, LOC154761, ADH4, CEL, PEA15, ZNF821, C15orf40, SUPT3H, APOA4, KCNG2, ST13P1, PAM16, TOE1, BORCS8, AKT1, POU3F2, CD247, PABIR3, ARAP3, UGT2B10,
PHKB, NCAPH, CCDC134, DHRSX, DPY19L1, NKX3-2, MRPL54, PLEKHO1, RPL21P44, COX6B1, CTBP2, XTBD1, MYO6, ATG4D, RSL1D1, BTF3L4, MSI1, HNRNPCL1, SLC43A3, BLOC1S1, CERK, CMC1, PPP2R2B, ZSWIM7, NEUROG1,
CHCHD2P6, SDHCP2, PPP4R1L, FGF5, APPL2, DPEP2, STK17A, ZNF816, PCBD2, HES6, MRPL17, H2BC18, SYNGR1, ZSCAN29, SPR, ARHGEF10L, NUDT5, KATNIP, RCC1, LOC644563, YBX1, RAB5C, VWA5B2, THAP7, HMGB3P6,
COMMD10, ARHGEF1, PRMT1, E2F3, LURAP1, KRTAP1-4, SNIP1, RAD51B, TRAPPC6A, G6PD, H2AC13, GSTM5, RPS6KB2, DUT, GLIDR, HNRNPA1P35, DMRTB1, RNU12-2P, SLC1A2, RANBP1, DDX59, EEF1D, TOP1MT, SERPINB7, RANGRF,
DTYMK, ERI2, RPS18, SFN, ZNF257, HS3ST1, ZBTB24, MKS1, DEFB114, LOC100287430, CHTOP, CIAO1, SH3BP5L, CREB3L4, ZNF426, ASCC2, OR8U9, SYNCRIP, SSR4, RHPN1-AS1, ZNF76, C8orf76, TAB1, CRYGS, PSMC3,
KRT10, HILPDA, PIN4, KRTAP19-7, NEMP2, GGACT, FAHD2A, EXOC4, ZDHHC15, HOXC5, ST13P4, RSRC2, TMEM161A, ZNF528, ATP5MF, GPX7, LSM14B, CCDC159, IMPA2, ADSL, FAM221B, ARK2N, OSGEP, SNRNP35, GPR108,
SNRNP27, COL26A1, H2AC6, MIR646HG, SLC25A53, E2F1, GGT8P, DDIAS, HYAL2, C22orf39, EFS, MIR1915HG, LOC100131785, CNNM3, NUDT3, DEPDC4, LSM2, ZNF740, SHMT2, IZUMO2, RCCD1, DPM3, CIRBP, NHLH1, RNASEH2C,
TPM4, DDB2, PTPRZ1, IPPK, POLR2D, DEPDC7, AIP, LOC81691, SDC2, XKR7, DRC12, FLT3LG, CCDC150, ZNF454, ZBTB12, CLDN2, CHAF1A, NSMCE2, DNMT3B, SLC44A2, HADH, MIR1-1HG, FCRL3, SLC9A3-OT1, CALML4,
INSM1, PPCDC, OR2A1, PRR5L, PPP1R35, GTF2IP1, DMC1, MCRIP1, TXN2, FOXN3-AS1, LOC285074, LSM1, SYF2, FRMD6, DOCK2, PHLDA1, MGC72080, LOC100129484, PABPC1L, ASF1B, FBN2, MIR924HG, RARRES2, CD59, GSTM2P1,
LOC148413, SPAG16, ZBTB25, NUBP1, OMP, NRG1, HUS1, PFDN5, PSMA7, SPRR2C, MNX1, AP4M1, MTRFR, POLR2H, NOP53, SOX11, NECTIN4, BCL2L14, AMHR2, BCAS4, PUS1, PLAC9, FKRP, SCRN2, SMARCC1,
ZNF227, KLF16, H2AC15, PTBP1, MSH5, ZNF606, PIF1, GSTO1, USP46-DT, CHTF18, LMNB2, SLCO5A1, FAAH2, SECISBP2L, CPNE1, PDLIM2, HEMK1, GAS1, ALOX15, SMIM20, TAF1A, KRT17P5, ST13, CENPV, PRSS35,
TPT1P13, CCL19, ZNF33A, ARHGEF19, PENK, ILF3, NVL, ACTN1, ARID3B, IDH2, PHEX, LYRM4, MGC70870, ITGAE, UBOX5, HMGB3P24, SLX9, LENG1, EMC6, BAALC-AS2, HDAC8, MASTL, TEX101, RNF114, TMEM68,
RAB41, DHRS12, LCE3B, PLK1, BORA, CUL4A, TCP11, LAMA5, CLMB, NEUROD4, IRF7, CUEDC2, EOMES, COL4A6, POLR3D, CCND2, COA4, RPL31P11, ABHD16A, ZHX3, SLC25A51, HEXD, LTO1, ANP32B, YJU2B,
APIP, LARP1BP1, PPIH, GKN2, RPL30, RPL18, DEDD, CYP27A1, ELF2, FDX1, PFKFB3, CCDC18, FAM86C1P, HSD17B8, ITGB3BP, NRP1, STK17B, ABRAXAS1, MEGF6, COA6, LIAS, SLC22A13, PHB2, PARPBP, ATP6V0E2,
ZNF107, ZNF593, ANK2, GADD45G, SAT1, GSAP, HBE1, HDAC6, NOC2L, ITPRID1, SMARCE1, C17orf75, OR2A20P, HLA-F, HAUS4, ZNF572, LMNB1, GSTM2, SRSF7, PRDX2, EXOSC9, SELPLG, CTBP2P4, TAAR8, CDK16,
FIZ1, LY6G6E, PRSS12, MRPL11, ZWINT, TIMM21, H4C1, PPY, MAST4, RAD51C, PHF19, ACAA2, PIGO

Low expression (690):
NANOS2, FUT8-AS1, PPM1H, SLC5A12, EFR3B, SUPT20HL1, DSTYK, SPESP1, SLC2A11, KPNA6, LDHAL6A, PHLPP2, ZBTB46, BMPR2, AWAT2, WWP1, BSND, TENM3, PFKFB2, GNPNAT1, CSMD3, ATP6AP2, RAMP2-AS1, ARHGEF12, ENPP4,
SLC4A5, UBE4A, LHFPL7, NEBL, ZNF185, BLTP1, ERCC4, HACD2, RASAL2, SLX4IP, OR4D10, PCYOX1, FRAS1, WNT7B, NPSR1, SCN4B, PRM2, GFM2, RIPPLY3, SBDSP1, CACNG3, ADAMDEC1, LOC401131, NKX1-2, WASHC2A,
OTOP2, ZNF652, CLTC, MSL1, OR4D11, SYCE1, NTRK2, CTXN1, DNAAF1, DPP8, EXOC8, LRFN5, ERRFI1, SIGLEC6, PEX11B, GAS7, PSMB11, TSC22D2, CPLANE2, OR7D4, TSGA10, LOC400590, TRIM23, CNOT6L, RAX2,
KLC3, PLD6, ODF1, USP9X, ATR, NECAB1, NAGPA, LINC01556, CCDC187, STK11IP, GPX2, STXBP5L, DIPK1A, ZBTB43, NAA25, SCGB1D4, LOC100288315, OMD, DPRX, CHRNA2, EDC4, FHL5, SMTNL1, LINC00957, UAP1L1,
LHX8, ZYG11B, MYCBP2, RIMOC1, LOC100129935, DRC11, FSIP1, DRC5, LOC441666, DNAAF11, GOLGA1, PRKCI, OR2K2, UTP14C, FOXD4, INTS3, COL28A1, OR2Y1, IKBKG, OR5B21, PRICKLE2, KLHL40, LINGO4, NARS1, LMLN,
TMEM127, OR5K1, TRPC4, PRDM4, NAG18, HTR7, LTB4R, CUL2, SLX4, OAS2, SHOC2, USP9Y, SMAD2, KIF3A, SAXO5, MYLIP, DIRAS3, FAM20B, MYO9A, CIMAP3, OR6C76, DPY19L2P4, NELL1, ZNF512B, MAP3K2,
HSDL2-AS1, IQCH, MORF4L2, DST, MTPN, GFRA2, CCNT1, NCOA7, ABHD5, CCDC85A, DDHD1, PPIP5K2, FCN3, DPY19L2P2, KLHDC1, PYDC1, HSPH1, TLR2, GVINP1, VAPA, ALPP, KLK11, SPDEF, SNAI3, SLITRK5,
ATP2C1, FADS6, OR3A2, BRD3OS, ADCYAP1R1, CATSPERD, CDC50B, CDH1, MS4A14, ADGRD2, ESRRG, COLGALT2, FOXD2, LOC389834, IRF2BP1, ANKRD17, STS, STOML3, CCDC166, ENTPD2, ERP27, PEG3, C2orf42, CCDC6, CACNB2,
DAAM1, EI24, SLC9A7, SETDB2, AGTPBP1, KIF3B, GPHN, P2RY10, PDIK1L, GIT2, KRT18P65, MPHOSPH6, YPEL2, TANC2, SIX3, IRF4, CCDC87, DUX4L15, WASF3, CCDC190, TFCP2L1, CHSY3, PGBD4, PPP2CB, JAKMIP2,
TAT, PPM1K, ZBTB21, CCT8L2, BMS1P4, RUNX2, PTEN, PYGM, HSD17B12, LOC400553, FNDC3A, ATP6V1D, MIDN, SPATS1, GLMN, CYLD, CACNA1F, ZNF789, SLC41A3, CSPG4P2Y, LGMN, PATE2, CCL8, GPR83, RHBDD3,
LOC100190986, LINC00598, TEX44, HOXB7, PTX4, CDC37L1, PYGO1, SYNPO2L, B3GNT9, CACNA2D2, ALCAM, RHOD, ILDR1, FUCA1, GABRA2, SNX27, FGF14, GRXCR1, CLCN3, MAP9, STRAP, NUP50, UBE2E2, SPSB2, EID2B,
INHBE, DPT, SYNJ1, PKP2, STX11, GUCY1A1, ATMIN, TMEM171, ADRB1, AJM1, SEC62, PCDH9, PPA2, POMGNT2, ORC3, OR8K1, TM9SF2, SV2B, OCRL, HTR1F, TSC22D3, KCNA3, CYP27B1, GAPVD1, PRDM9,
NAXD, IQSEC3, MX2, NBN, PLEKHM3, CLRN3, SLC61A1, MARCO, HMX1, HPGD, RGPD4, FPR2, LOC100286946, RTN4, ACAT1, UNC93B5, UTP23, CSNK1G1, LOC100128174, PRSS1, GFRAL, NPEPPS, CYP46A1, PRRT1, PRR32,
SV2C, REV3L, VWC2, PCED1A, SBSN, SCGB2A1, RIMS4, KCNA1, REG1B, TXN, TMEM14A, SLC2A3P1, DNAJB14, MLF1, CERT1, CCDC157, EFHC1, WFDC3, STAT4, ADCY3, AKAP5, DNAJB8, FAM156A, REPS2, MAGEB1,
AASDHPPT, ARFGEF2, NR2F1, NR2F2, BLOC1S3, ACSL3, BOK, RANBP2, LCN2, KCNH6, HEATR5B, ABCC2, BRMS1L, HYCC2, FAM47B, ZNF275, RALGAPB, TMEM38A, BBS12, CYB561, ELP1, ARCN1, GAST, MYOG, CHORDC1,
LINC00305, ACTRT3, KCNA5, TPMT, MTMR2, BCAR4, FRAT1, SH3RF2, LPA, GHITM, STAB1, GRM7, VEGFD, RIMKLA, PSMD1, LINC00689, SNX4, PRMT8, SLC35B4, IRX3, OR6C74, CDK14, TMED8, LINC00207, LIPI,
FNIP2, LSAMP, RABGGTB, GOLGA5, LILRB5, RUSC1-AS1, CYP1A1, PRSS16, SLC7A1, HECA, SYN1, KIF9, POLR1F, LGI1, BEX3, NLGN3, RFPL3S, MAN2A1, LOC100133920, SLFN13, TMEM179, FIBCD1, PDPK1, SKI, FHAD1,
CEACAM21, LINC01346, ZNF618, KCNJ16, GPR52, TLCD4, SCN7A, R3HDM1, CHST15, CAMP, SPINT3, STC1, PCDHGC5, TMCC1, KRT12, CXCL2, MTMR9, RAB14, WDR44, DOP1A, HPSE2, EPB41L4B, TNNT3, ATP2A2, SEC14L5,
RAB23, ZNF215, CR2, GJD3, D2HGDH, SERINC1, F5, F8, ANGPTL5, FAM135B, CXCL5, MTURN, ATP9A, RNGTT, ABCC11, OCSTAMP, RPS6KA3, GNA14, TRIM14, S1PR4, C10orf95, SLC38A7, RXRG, ANKRD46, ASB4,
FLJ40288, RAB11FIP1, INO80D, NKAPL, CNTN4, TRIM17, SIGLEC15, FUT3, C3orf80, PMS2P9, FLJ45079, LCOR, LOC729680, TINAG, ATP6V1C1, AFTPH, SEL1L, SIGLEC11, TAS2R1, SYPL2, RSPH10B, SCML4, RYR2, BRS3, AKAP11,
GHR, KLHL32, OR51B5, COX7A1, IBTK, SIRPB2, SPANXN2, DPP10, ACOT6, ARHGAP32, NFAT5, MIPOL1, SMARCA2, WSCD2, PTPRN2, YWHAB, CSGALNACT1, SGK1, MAGEA12, ATXN10, RANBP17, ENTPD3, CCDC3, KNG1, MDH1,
U2SURP, ARSI, MPC1, PIK3R1, GORASP1, MAJIN, MYH1, NR2F1-AS1, SARM1, PARVG, PCSK5, NAALAD2, SYNPO2, TNFSF12, NFAM1, HIRA, GAPDHS, UBC, EXOC3L4, FCMR, B3GNT4, ST6GALNAC5, GARNL3, HNRNPH2, IMPG1,
HECW2, DNAJC27, POMP, ECPAS, MROH3P, GBP1, RIMS1, CHSY1, DKK2, EZHIP, ZMYM4, TUG1, HTR7P1, SFTA3, LINC00310, DYNLT2B, NPY1R, CPZ, ARIH1, ACBD3, PAX8, TLL1, WBP11, LOC644762, LINC00304,
GABRG1, ICAM5, ASGR2, RSPO2, PRM1, KRT39, UTP11, DTWD2, KLK2, PKNOX2, EFNB3, FAAP100, CIMIP5, GRAMD2A, CDK5R2, EXOC2, MLLT1, ABHD10, HSD17B2, TMX4, ANKRD33B, TNFSF8, KDM4D, CD244, NEO1,
BRCC3, FFAR4, ABCC3, MFHAS1, RALGPS2, CCDC89, MBD4, PRKAA2, OR51M1, ABCA5, SUSD5, TMC2, KCNMA1, C2CD4C, SYAP1, COXFA4L2, OR1F2P, ELAPOR2, ZNF706, HYLS1, FERRY3, C3orf70, TLE2, TPSD1, LRRC49,
DRD1, RAB3IP, KRTAP6-2, SMPX, DOCK3, C6orf118, RAD51AP2, ANKS1A, SYNPR, MICAL2, KRTAP19-8, ANGPTL8, MID2, SPRR2G, TRPM3, KCNQ1OT1, LIPN, KLHL41, PPARGC1A, TTC9, CTSA, GBA3, SERPINA10, ZMPSTE24, ETV7,
BIRC2, PDS5B, TAOK3, TMEM200A, SPOCK3, OGN, FAM216B, PITX1, LGALS13, LRRC74B, TRIM64EP, ACOT4, DICER1, NRXN3, C11orf87, MEIOC, PLXNA1, RPLP2, PTPRQ, SHROOM2, FLJ42393, ADAMTS20, IFT57, ADAMTSL4, TBC1D28,
C6orf141, OR6Y1, PLPP1, B4GALT6, UBR3, ZNF415, PAQR7, HELZ, ATP1B1, CPNE4, LOC644852, PTPN7, MLNR, KIAA0232, MASP2
